# Interleukin-9 Signaling

Organism: Homo sapiens
Source: Enrichr library Reactome Pathways 2024
Set type: genes taking part in a curated pathway
Resource: https://reactome.org/download-data

Genes (9):
- IL2RG (interleukin 2 receptor subunit gamma)
- IL9 (interleukin 9)
- IL9R (interleukin 9 receptor)
- JAK1 (Janus kinase 1)
- JAK3 (Janus kinase 3)
- STAT1 (signal transducer and activator of transcription 1)
- STAT3 (signal transducer and activator of transcription 3)
- STAT5A (signal transducer and activator of transcription 5A)
- STAT5B (signal transducer and activator of transcription 5B)
